Organism: Homo sapiens
Source: miEAA, GO Annotations indirect mature

microRNAs (63):
hsa-miR-301a-3p, hsa-miR-34a-5p, hsa-miR-4758-3p, hsa-miR-186-5p, hsa-miR-1286, hsa-miR-4699-5p, hsa-miR-18a-5p, hsa-miR-7856-5p, hsa-miR-4477b, hsa-miR-92b-3p, hsa-miR-874-5p, hsa-let-7g-3p, hsa-miR-661, hsa-miR-4722-5p, hsa-miR-6720-5p, hsa-miR-943, hsa-miR-5189-5p, hsa-miR-331-3p, hsa-miR-26b-5p, hsa-miR-4463, hsa-miR-6512-3p, hsa-miR-4647, hsa-miR-6860, hsa-miR-767-5p, hsa-miR-4735-3p,
hsa-miR-4649-3p, hsa-miR-4793-3p, hsa-miR-939-3p, hsa-miR-4662b, hsa-miR-3200-3p, hsa-miR-6807-5p, hsa-miR-873-5p, hsa-miR-766-3p, hsa-miR-486-3p, hsa-miR-4494, hsa-miR-3187-5p, hsa-miR-4771, hsa-miR-196a-3p, hsa-miR-5008-5p, hsa-miR-552-3p, hsa-miR-508-5p, hsa-miR-1285-3p, hsa-miR-363-3p, hsa-miR-6872-3p, hsa-miR-7703, hsa-miR-505-5p, hsa-miR-6499-3p, hsa-miR-3675-5p, hsa-miR-6089, hsa-let-7a-2-3p,
hsa-miR-4426, hsa-miR-18b-5p, hsa-miR-6516-5p, hsa-miR-1-3p, hsa-miR-32-5p, hsa-miR-7162-3p, hsa-miR-25-3p, hsa-miR-92a-3p, hsa-miR-455-3p, hsa-miR-612, hsa-miR-367-3p, hsa-miR-3200-5p, hsa-miR-500a-3p

microRNA set: dihydroorotase activity (GO:0004151)
